microRNA set: RP11-379K17.4
Species: Homo sapiens
Database: miEAA, NPInter mature

microRNAs (3):
hsa-miR-106a-3p hsa-miR-135b-5p hsa-miR-155-3p
